# Enterovirus B97 VP2

Organism: Homo sapiens
Source: Enrichr library Virus-Host PPI P-HIPSTer 2020
Set type: human proteins that interact, or are predicted to interact, with a virus or viral protein
Resource: http://phipster.org/

Genes (54):
FN1, FBLN7, C4BPA, C2, EP300, CSMD3, CFHR4, SUSD4, YWHAB, YWHAG, STAT1, SVEP1, SEZ6, HSPA5, C1S, SEZ6L, CSMD2, SELP, SELE, MSN, YWHAH, STAT3, F13B, SFN, ICAM1,
VCAM1, CFB, SRPX, YWHAE, TAPBP, SEZ6L2, TPO, CSNK2A1, SELL, NPM1, B2M, APOH, PAPPA2, APP, C1R, CR2, MASP2, YWHAQ, ELAVL1, CFHR5, SRC, CD8A, ICAM5, GRB2, YWHAZ,
CD55, CFH, CSMD1, CD46
